Organism: Mus musculus
Source: Mouse Genome Informatics, Mammalian Phenotype annotations of single-gene genotypes

Genes whose perturbation gives this phenotype (2):
- Cryaa (crystallin, alpha A): Cryaa<tm1.1Ady>/Cryaa<tm1.1Ady> PMID:18056999
- Rb1 (RB transcriptional corepressor 1): Rb1<tm1Tyj>/Rb1<tm1Tyj> PMID:16449662; Rb1<tm1Dwg>/Rb1<tm1Dwg> PMID:16449662

Phenotype: increased lens fiber apoptosis
increase in the number of lens fibers cells undergoing programmed cell death
Identifier: MP:0008796
Synonyms: increased lens fibre apoptosis
Parent terms: is a increased apoptosis; is a abnormal lens fiber apoptosis
